# protein lysine deacetylase activity

Organism: Nakaseomyces glabratus CBS 138
Source: Gene Ontology annotations
Aspect: molecular function
Evidence codes: IEA electronic annotation

Catalysis of the reaction: Removal of an acetyl group from a lysine residue in a protein.

Genes annotated directly (2):
- HST2 (histone deacetylase HST2): enables, IEA
- RPD3 (histone deacetylase RPD3): enables, IEA

Further genes annotated to more specific terms (4):
- HDA1 (histone deacetylase HDA1)
- SIR2 (SIR2)
- HOS2 (histone deacetylase HOS2)
- HST1 (HST1)

Identifier: GO:0033558
Synonyms: protein deacetylase activity
Parent terms: is a deacetylase activity; is a catalytic activity, acting on a protein
Child terms with annotated genes: histone deacetylase activity (5)
